Organism: Caenorhabditis elegans
Source: Alliance of Genome Resources curated wild-type expression

Genes expressed here (4):
- elt-6 (Transcription factor elt-6): (Nematoda Life Stage, in situ reporter) PMID:11532911
- hlh-2 (Helix-loop-helix protein hlh-2): (Nematoda Life Stage, immunohistochemistry) PMID:9187144
- pes-1 (Forkhead box protein pes-1): (Nematoda Life Stage, in situ reporter) PMID:8162851
- egl-18 (Putative transcription factor egl-18): (Nematoda Life Stage, in situ reporter) PMID:11532911

Structure: ABalpppa
embryonic cell
Identifier: WBbt:0006649
Parent terms: is a embryonic cell
